Dysentery
Homo sapiens, DisGeNET, all sources

UMLS: C0013369
Class: Disease or Syndrome

Score 0.1 to 0.3 (2):
LCT, MME

Score below 0.1, mostly text-mined (5):
- SLC26A3 (solute carrier family 26 member 3)
- IL6 (interleukin 6)
- LEP (leptin)
- MPO (myeloperoxidase)
- TNF (tumor necrosis factor)
